Organism: Mus musculus
Source: miEAA, miRTarBase mature

microRNAs (7):
mmu-miR-369-3p, mmu-miR-669g, mmu-miR-374b-5p, mmu-miR-9-5p, mmu-miR-340-5p, mmu-miR-1941-3p, mmu-miR-33-5p

microRNA set: Man1a2
